Organism: Homo sapiens
Source: Enrichr library Orphanet Augmented 2021
Set type: genes associated with a disease
Resource: http://www.orphadata.org/

Genes (101):
ACAP1, ADAM28, ADGRE2, ALPK1, ANKRD44, APOBEC3G, APOL6, ARHGAP15, ARHGAP25, ARHGAP30, BIN2, BTN3A1, C16orf54, CARINH, CASP10, CASP4, CASP8, CD244, CD48, CD6, CD96, CFLAR, CIITA, CLEC7A, CR1,
CRYBG1, CTSS, CYTIP, DAPP1, DDX60L, DENND2D, DGKA, DOCK8, EVI2B, FCRL1, FCRL3, FCRL5, GAPT, GBP4, GBP5, GPR174, GPR18, GVINP1, HACD4, HSH2D, IGHM, IKZF3, IL16, IL18RAP, IL2RG,
IRAG2, IRF1, ITK, ITSN2, JAML, KLHL6, KLRC1, KLRD1, KLRK1, LAX1, LY75, LY9, MCTP2, MPZL3, MS4A1, MX2, MYO1G, NLRC3, NLRC5, P2RY10, PARP15, PARP8, PATL2, PLAC8, PSD4,
PTPN22, PTPRC, PYHIN1, RASSF5, S1PR4, SCML4, SELL, SLAMF6, SLFN12L, SP100, SP110, SP140, STK17B, TAGAP, TLR1, TMEM154, TRAF3IP3, TREML2, TRIM38, TTC22, TUT7, TXK, USP15, VNN2, ZBP1,
ZNF831

Gene list: Distal monosomy 15q ORPHA:1596
